Organism: Homo sapiens
Source: Harmonizome dataset GO Cellular Component Annotations 2023
Set type: cellular component
Association: gene-cellular component associations from curated gene annotations
Measurement: association by literature curation

Genes (7):
APPL1 CLIP1 CARMIL1 ANKFY1 APLP2 CARMIL2 MMP14

Gene list: macropinosome
A membrane-bounded, uncoated intracellular vesicle formed by the process of macropinocytosis. (Gene Ontology, GO_0044354)
Link: http://amigo.geneontology.org/amigo/term/GO:0044354
